Organism: Arabidopsis thaliana
Source: Gene Ontology annotations
Aspect: biological process
Evidence codes: IDA direct assay

Genes annotated directly (1):
- PBCP (Protein phosphatase 2C family protein): acts upstream of or within, IDA PMID:22706287

Shown not to apply (1):
- AT3G09970 (Calcineurin-like metallo-phosphoesterase superfamily protein): involved in, IDA PMID:26742850

GO term: peptidyl-threonine dephosphorylation
The removal of phosphoric residues from peptidyl-O-phospho-L-threonine to form peptidyl-threonine.
Identifier: GO:0035970
Parent terms: is a protein dephosphorylation
